Gene list: negative regulation of p38MAPK cascade
Species: Homo sapiens
Database: Harmonizome dataset GO Biological Process Annotations 2025
Link: http://amigo.geneontology.org/amigo/term/GO:1903753
Set type: biological process
Association: gene-biological process associations from curated gene annotations
Measurement: association by literature curation

Genes (8):
PTPN22, DUSP12, DLG1, EZR, TREM2, DUSP10, CYLD, DSG3
